# lipoprotein localization to membrane

Organism: Canis lupus familiaris
Source: Gene Ontology annotations
Aspect: biological process
Evidence codes: IEA electronic annotation

A process in which a lipoprotein is transported to, or maintained in, a specific location in a membrane.

Genes annotated directly (1):
- ZDHHC3 (zinc finger DHHC-type palmitoyltransferase 3): involved in, IEA

Identifier: GO:0044873
Parent terms: is a lipoprotein localization; is a localization within membrane
